Organism: Homo sapiens
Source: ENCORI (starBase), predicted sites supported by Argonaute CLIP-seq

Targets (738):
ABCA1, ABHD2, ABI2, ABL2, ABLIM1, AC004223.3, AC010422.6, AC068831.6, AC069288.1, ACTG1, ACTR2, ADCY1, ADGRL1, ADM, ADNP2, ADRB1, AEBP2, AFAP1, AFF4, AGO1, AGPAT5, AHNAK, AJUBA, AK2, AKT1S1,
AL121758.1, AL135905.2, AL157935.2, ALDH1B1, AMER2, AMOT, AMOTL1, ANK3, ANKFY1, ANKIB1, ANKRD50, ANKRD52, ANKS1A, ANTXR1, AP1M1, APLN, APLP2, APOLD1, APP, APPL1, ARF3, ARFGEF2, ARFGEF3, ARHGAP29, ARHGEF6,
ARHGEF7, ARID3B, ARK2N, ARL6IP4, ARLN, ARMC1, ARMC6, ARRDC3, ARRDC4, ASB8, ASPH, ATG14, ATP11B, ATP11C, ATP1B1, ATP6V0E2, ATP9A, ATXN7L3, B4GALT5, B4GAT1, BCL2, BCL2L11, BCL2L2, BEX3, BLOC1S2,
BLTP2, BMP2, BMPR1A, BPNT2, BRD9, BTBD7, BTRC, BZW1, C11orf58, C1orf198, C1orf21, C1S, C2orf69, CACUL1, CADM1, CADM4, CALM1, CALU, CAMK2D, CAMK2N2, CANX, CAPRIN1, CARD10, CASP7, CCDC47,
CCDC6, CCND1, CCND2, CCNG1, CCNT2, CCR6, CD320, CDC25B, CDC37L1, CDK10, CDK6, CEBPG, CELSR2, CEP162, CEP44, CEP97, CERS2, CGAS, CHMP2B, CHMP5, CIAO1, CILK1, CLDN12, CLOCK, CLPTM1,
CMTM6, CNIH1, CNOT12, CNOT8, CNOT9, COIL, COL1A1, COPA, COX19, CPEB2, CPLX2, CRAMP1, CREBZF, CRIM1, CRTC3, CSDE1, CSRNP1, CSTF2T, CTDSP2, CTNNB1, CUL4A, CXADR, CXCL5, CYB5B, CYBRD1,
CYP20A1, DAP3, DCAF10, DCAF7, DCBLD2, DCTN4, DCTN5, DCUN1D3, DDB1, DDX55, DEF8, DERL1, DHCR24, DHRS13, DHRS3, DIAPH1, DIS3, DLC1, DNAJA2, DPP10, DPY19L3, DPYSL2, DST, DUSP2, DUSP5,
DUSP6, DYRK1A, E2F3, EAF1, EARS2, EBAG9, EDEM1, EEF1AKMT2, EGLN2, EGR2, EHF, EIF1AX, EIF5, ELAPOR2, ELF1, ELL, ELOA, ENPP5, ENTPD7, EPAS1, EPB41, EPG5, EPRS1, EPSTI1, ERBIN,
ERGIC2, ESYT1, ETV1, EXOC1, EXOSC3, EYA4, FADD, FAM111A, FAM199X, FAM222B, FAM53C, FAM81A, FAM91A1, FBXO11, FBXO28, FBXO44, FHIP2A, FHL1, FHL3, FIZ1, FLYWCH2, FOLH1, FOXO1, FRMD6, FRMD8,
FUT1, FUT9, FZD1, GABARAPL1, GABRA1, GALNT7, GAS7, GGA1, GGA2, GID8, GINS1, GJC1, GNAI1, GNAI3, GNAS, GOLGA3, GOSR1, GPR107, GPR176, GPRASP1, GPX1, GRB10, GRIN1, GRK3, GUCY1A2,
GXYLT1, H3-3B, HADH, HARS2, HAS2, HAUS2, HDAC7, HEATR5B, HECA, HECW2, HEG1, HIF1AN, HMG20B, HMGCS1, HNRNPA1, HNRNPA3, HNRNPU, HOXD13, HS2ST1, HSP90B1, HSPB8, HSPD1, HYOU1, ICMT, IFNAR1,
IGF1R, IGFBP5, IL24, ILRUN, IMPDH1, INHBA, INO80D, IP6K1, IQGAP1, IRF2BP1, IRS1, ISLR, ISYNA1, ITGAV, ITGB3, ITPRIP, JADE1, JCAD, JRK, JUP, KANK2, KCNH8, KCNJ2, KCNMA1, KCTD10,
KDM4A, KDR, KIAA0232, KIAA0513, KIAA1549L, KIF1A, KIF1C, KIF3A, KIF5B, KIF5C, KIFC2, KLF16, KLF3, KLHL14, KLHL23, KLHL31, KLHL9, KMT2A, KMT2D, KNOP1, KPNA1, KRT80, LAMP1, LAMP2, LBH,
LDLR, LDLRAD4, LIMCH1, LIPG, LMAN2L, LMTK2, LONRF2, LPCAT2, LPGAT1, LRIG2, LRRC58, LRRC8A, LSM14A, LSM14B, LYPLA1, MAD2L1BP, MAF, MAFG, MAGEF1, MAGOHB, MAN2A1, MANEAL, MAP1A, MAP2K3, MAP4K4,
MAP4K5, MARCKS, MCL1, MCM3, MCM4, MDM2, ME2, MED13, MEF2A, MEF2D, MEGF9, MEX3C, MGA, MGAT4A, MID1, MIER3, MKLN1, MLEC, MMP16, MNT, MOCS2, MPPED1, MRM2, MRPS11, MRTFA,
MSANTD4, MTHFD2, MTHFSD, MTPAP, MTURN, MXRA7, MYO5A, MYORG, MZT1, N4BP3, NAA25, NABP1, NALCN, NAP1L1, NBEA, NCAM1, NCBP3, NCOR1, NDRG3, NDST1, NDUFAF8, NECAP1, NEMP1, NEO1, NFAT5,
NFATC3, NFYB, NHERF1, NIBAN2, NIPSNAP2, NKTR, NOLC1, NPTN, NPTX1, NR1D2, NR2F2, NR3C1, NRBP2, NRCAM, NREP, NSD3, NT5DC1, NTN4, NTRK2, NUCKS1, NUDT16, NUFIP2, NUP210, NUP50, NUP62,
ODC1, OGT, ONECUT2, ORMDL3, OSBPL9, PAN3, PANK1, PARP1, PBRM1, PBXIP1, PCNX1, PCTP, PDCD7, PDIA6, PDRG1, PDS5A, PEBP1, PEX19, PGM3, PHACTR2, PHAF1, PHF2, PHF6, PICALM, PIGS,
PIK3CB, PIK3R1, PIM1, PITHD1, PJA1, PJA2, PLEKHF2, PLOD3, PLPP3, PMAIP1, POGK, POLR2M, POPDC1, PPIF, PPL, PPM1D, PPP1CB, PPP2R5A, PPP6R3, PPTC7, PRC1, PREB, PRKAB2, PRKACA, PRKACB,
PRKCSH, PRMT6, PRTG, PSMD10, PTAR1, PTBP3, PTCD3, PTP4A1, PTPN11, PTPN9, PTPRC, PTPRJ, PURB, PUS7L, R3HDM2, RAB22A, RAB33B, RAB4B-EGLN2, RAB6A, RAD21, RAD23B, RANBP2, RAP1A, RAPGEF5, RAPH1,
RARG, RASSF3, RB1, RBM24, RBM26, RBM47, RBSN, RC3H1, RDX, RFFL, RFK, RFX3, RGS4, RHOA, RHOB, RHOBTB3, RHOH, RIF1, RIMOC1, RIOK3, RMDN3, RNASEH2A, RNF43, RPL37A, RPS6KA2,
RPS6KA3, RREB1, RSRC2, RTL8A, RTN3, RUBCN, SARM1, SATB2, SBNO1, SCN8A, SCRN1, SDC1, SDC4, SEC16A, SEC24A, SEC24D, SELENOI, SELENOW, SEMA6D, SERBP1, SERINC1, SERPINE1, SERPINH1, SERTAD2, SF1,
SF3A1, SFN, SFXN2, SGCE, SH3PXD2A, SH3PXD2B, SHANK2, SHPK, SINHCAF, SLC11A2, SLC23A2, SLC2A13, SLC2A3, SLC35F6, SLC36A1, SLC38A1, SLC5A3, SLC6A1, SLC7A1, SLC7A2, SLC7A6, SLC9A1, SLFN11, SMAD5, SMAD7,
SMO, SMPD4, SNRNP70, SNX27, SOD1, SON, SOS1, SOX5, SP1, SPARC, SPCS2, SPDEF, SPINT2, SPRYD3, SPTSSA, SPTY2D1, SRP72, SRSF5, SRSF6, SRXN1, SSR3, ST3GAL4, ST6GALNAC6, ST8SIA3, STAC2,
STARD4, STARD7, STAT2, STK24, STK40, STMP1, STON1, STX16, STX7, STXBP5, SUPT6H, SVIP, SYP, SYT13, TANC2, TARS3, TASOR, TBC1D22B, TBC1D4, TBL2, TCOF1, TCP11L2, TDG, TEF, TENT5A,
TENT5C, TET3, TFE3, TGFBR2, TGFBR3, TICAM2, TIMP2, TIMP3, TLE1, TLE4, TM2D2, TMBIM1, TMBIM6, TMED2, TMED7-TICAM2, TMEM121B, TMEM209, TMEM250, TMEM260, TMEM41B, TMEM50A, TMEM64, TMT1A, TNFRSF10B, TNFRSF10D,
TNKS, TNKS2, TNRC6B, TPD52L2, TPRG1L, TPX2, TSEN15, TSPAN1, TTC3, TTF2, TTL, TTLL4, TUBGCP2, TULP4, TWF1, TXLNA, TXNIP, UBE2D1, UBE2D3, UBE2G2, UBE2K, UBE2Q2, UBE2Z, UBE4A, UBIAD1,
UBL4A, UBN2, UQCRH, USP22, USP28, USP39, USP53, UTP25, VEZF1, VGLL4, VMA21, VMP1, VPS13A, VPS13C, VPS25, VTA1, WASF2, WASHC4, WDR36, WDR48, WDR72, WDR82, WFS1, WIPF2, WNK1,
WNK3, WNT5B, WWTR1, XPOT, YES1, YTHDC2, YTHDF1, YWHAH, ZBTB33, ZC3H12A, ZDHHC18, ZDHHC21, ZDHHC22, ZFAND6, ZFP14, ZFYVE26, ZFYVE9, ZHX2, ZKSCAN8, ZMAT2, ZMIZ2, ZNF117, ZNF146, ZNF189, ZNF202,
ZNF207, ZNF264, ZNF275, ZNF37A, ZNF395, ZNF436, ZNF490, ZNF629, ZNF639, ZNF805, ZNF827, ZNHIT6, ZZZ3

microRNA: hsa-miR-660-5p
